# triglyceride biosynthetic process

Organism: Rattus norvegicus
Source: Gene Ontology annotations
Aspect: biological process
Evidence codes: IBA biological aspect of ancestor; IDA direct assay; IEA electronic annotation; IGI genetic interaction; IMP mutant phenotype; ISO sequence orthology; ISS sequence or structural similarity

The chemical reactions and pathways resulting in the formation of a triglyceride, any triester of glycerol.

Genes annotated directly (19):
- Acsl1 (acyl-CoA synthetase long-chain family member 1): involved in, IGI with SGD:S000004860, SGD:S000005844 PMID:16466685
- Acsl4 (acyl-CoA synthetase long-chain family member 4): involved in, IGI with SGD:S000004860, SGD:S000005844 PMID:16466685
- Acsl6 (acyl-CoA synthetase long-chain family member 6): involved in, IGI with SGD:S000004860, SGD:S000005844 PMID:16466685
- Dgat1 (diacylglycerol O-acyltransferase 1): acts upstream of or within, ISO | involved in, IDA PMID:14596837; IEA; IBA; ISO
- Dgat2 (diacylglycerol O-acyltransferase 2): acts upstream of or within, ISO | involved in, ISS; IBA; IEA; ISO
- Fabp1 (fatty acid binding protein 1): acts upstream of or within, ISO
- Fabp2 (fatty acid binding protein 2): acts upstream of or within, ISO
- Gk (glycerol kinase): involved in, ISO
- Gpam (glycerol-3-phosphate acyltransferase, mitochondrial): involved in, IBA; ISO
- Gpat2 (glycerol-3-phosphate acyltransferase 2, mitochondrial): acts upstream of or within, ISO | involved in, IBA
- Gpat3 (glycerol-3-phosphate acyltransferase 3): involved in, ISS; IEA; ISO
- Gpat4 (glycerol-3-phosphate acyltransferase 4): involved in, ISO
- Lpgat1 (lysophosphatidylglycerol acyltransferase 1): involved in, ISO
- Lpin2 (lipin 2): involved in, IBA; ISO
- Lpl (lipoprotein lipase): involved in, IMP PMID:11788374
- Mogat1 (monoacylglycerol O-acyltransferase 1): involved in, IBA
- Mogat2 (monoacylglycerol O-acyltransferase 2): acts upstream of or within, ISO | involved in, IBA; ISO
- Mogat3 (monoacylglycerol O-acyltransferase 3): involved in, IBA; ISO
- Scp2 (sterol carrier protein 2): acts upstream of or within, ISO

Genes annotated directly: involved in, IEA; ISO (5):
- Tmem68 (transmembrane protein 68)
- Agpat2 (1-acylglycerol-3-phosphate O-acyltransferase 2)
- Lpin1 (lipin 1)
- Pnpla3 (patatin like domain 3, 1-acylglycerol-3-phosphate O-acyltransferase)
- Agmo (alkylglycerol monooxygenase)

Shown not to apply (1):
- Gpat4 : involved in, ISO

Identifier: GO:0019432
Synonyms: triacylglycerol biosynthesis; triacylglycerol biosynthetic process; triglyceride anabolism; triglyceride biosynthesis; triglyceride formation; triglyceride synthesis
Parent terms: is a triglyceride metabolic process; is a acylglycerol biosynthetic process
